Organism: Homo sapiens
Source: Enrichr library GO Biological Process 2026
Set type: genes annotated to a Gene Ontology biological process
Resource: http://www.geneontology.org/

Genes (104):
- ADGRV1 (adhesion G protein-coupled receptor V1)
- ALDH7A1 (aldehyde dehydrogenase 7 family member A1)
- ANKRD24 (ankyrin repeat domain 24)
- ATP2B2 (ATPase plasma membrane Ca2+ transporting 2)
- ATP6V0A4 (ATPase H+ transporting V0 subunit a4)
- ATP6V1B1 (ATPase H+ transporting V1 subunit B1)
- BIRC5 (baculoviral IAP repeat containing 5)
- CABP2 (calcium binding protein 2)
- CABP4 (calcium binding protein 4)
- CACNA1D (calcium voltage-gated channel subunit alpha1 D)
- CCDC50 (coiled-coil domain containing 50)
- CDC14A (cell division cycle 14A)
- CDH23 (cadherin related 23)
- CEACAM16 (CEA cell adhesion molecule 16, tectorial membrane component)
- CEMIP (cell migration inducing hyaluronidase 1)
- CHRNB2 (cholinergic receptor nicotinic beta 2 subunit)
- CLIC5 (CLIC family member 5)
- CLRN1 (clarin 1)
- CLRN2 (clarin 2)
- COCH (cochlin)
- COL11A1 (collagen type XI alpha 1 chain)
- COL11A2 (collagen type XI alpha 2 chain)
- COL1A1 (collagen type I alpha 1 chain)
- COL2A1 (collagen type II alpha 1 chain)
- COL4A3 (collagen type IV alpha 3 chain)
- CRYM (crystallin mu)
- DCDC2 (doublecortin domain containing 2)
- DIAPH1 (diaphanous related formin 1)
- EML2 (EMAP like 2)
- EPS8L2 (EPS8 signaling adaptor L2)
- ESPNL (espin like)
- EYA1 (EYA transcriptional coactivator and phosphatase 1)
- GJB6 (gap junction protein beta 6)
- GRAP (GRB2 related adaptor protein)
- GRM7 (glutamate metabotropic receptor 7)
- GRXCR1 (glutaredoxin and cysteine rich domain containing 1)
- GRXCR2 (glutaredoxin and cysteine rich domain containing 2)
- GSDME (gasdermin E)
- HOMER2 (homer scaffold protein 2)
- HOXA1 (homeobox A1)
- KCNE1 (potassium voltage-gated channel subfamily E regulatory subunit 1)
- KCNQ1 (potassium voltage-gated channel subfamily Q member 1)
- KCNQ4 (potassium voltage-gated channel subfamily Q member 4)
- LHFPL3 (LHFPL tetraspan subfamily member 3)
- LHFPL4 (LHFPL tetraspan subfamily member 4)
- LHFPL5 (LHFPL tetraspan subfamily member 5)
- LOXHD1 (lipoxygenase homology PLAT domains 1)
- LRIG1 (leucine rich repeats and immunoglobulin like domains 1)
- LRIG2 (leucine rich repeats and immunoglobulin like domains 2)
- LRIG3 (leucine rich repeats and immunoglobulin like domains 3)
- LRP2 (LDL receptor related protein 2)
- MARVELD2 (MARVEL domain containing 2)
- MYH1 (myosin heavy chain 1)
- MYH14 (myosin heavy chain 14)
- MYO15A (myosin XVA)
- MYO1A (myosin IA)
- MYO3A (myosin IIIA)
- MYO3B (myosin IIIB)
- MYO7A (myosin VIIA)
- MYO7B (myosin VIIB)
- NDUFB9 (NADH:ubiquinone oxidoreductase subunit B9)
- NIPBL (NIPBL cohesin loading factor)
- OTOF (otoferlin)
- OTOR (otoraplin)
- OTOS (otospiralin)
- P2RX2 (purinergic receptor P2X 2)
- P2RX4 (purinergic receptor P2X 4)
- PAX3 (paired box 3)
- PCDH15 (protocadherin related 15)
- PDZD7 (PDZ domain containing 7)
- PIEZO2 (piezo type mechanosensitive ion channel component 2)
- PJVK (pejvakin)
- POU3F4 (POU class 3 homeobox 4)
- POU4F3 (POU class 4 homeobox 3)
- RIPOR2 (RHO family interacting cell polarization regulator 2)
- ROR1 (ROR family WNT receptor 1)
- SERPINB6 (serpin family B member 6)
- SLC26A4 (solute carrier family 26 member 4)
- SLC26A5 (solute carrier family 26 member 5)
- SLC52A3 (solute carrier family 52 member 3)
- SNAI2 (snail family transcriptional repressor 2)
- SOD1 (superoxide dismutase 1)
- SPNS2 (SPNS lysolipid transporter 2, sphingosine-1-phosphate)
- SPTBN4 (spectrin beta, non-erythrocytic 4)
- STX4 (syntaxin 4)
- TBL1X (transducin beta like 1 X-linked)
- TBX1 (T-box transcription factor 1)
- TECTA (tectorin alpha)
- TFAP2A (transcription factor AP-2 alpha)
- TMC7 (transmembrane channel like 7)
- TMEM63B (transmembrane protein 63B)
- TMIE (transmembrane inner ear)
- TMPRSS3 (transmembrane serine protease 3)
- TOMT (transmembrane O-methyltransferase)
- TPRN (taperin)
- TSPEAR (thrombospondin type laminin G domain and EAR repeats)
- USH1C (USH1 protein network component harmonin)
- USH1G (USH1 protein network component sans)
- USH2A (usherin)
- USP53 (ubiquitin specific peptidase 53)
- WDR1 (WD repeat domain 1)
- WFS1 (wolframin ER transmembrane glycoprotein)
- WHRN (whirlin)
- ZNF354A (zinc finger protein 354A)

Gene set: Sensory Perception of Mechanical Stimulus (GO:0050954)
